# abnormal circulating bicarbonate level

Organism: Mus musculus (genes given as human orthologs)
Source: Harmonizome dataset MPO Gene-Phenotype Associations
Set type: phenotype
Association: gene-phenotype associations from phenotyping studies of knockout mice
Measurement: association by various assays depending on phenotype

aberrant concentration of inorganic salts that contain the -HCO3 radical in the circulation, which are an important factor in regulating the pH of the blood (Mammalian Phenotype Ontology, MP_0003015)

Genes (13):
ATP6V1B1 BSND CA2 EDN2 OXGR1 SLC26A4 SLC26A7 SLC4A1 SLC4A4 SLC4A5 SLC9A8 WNK4 WWOX

Link: http://www.informatics.jax.org/searches/Phat.cgi?id=MP:0003015
